Compound: TC LPA5 4
Species: Homo sapiens
Database: Probes & Drugs

Targets (5):
- LPAR5 (lysophosphatidic acid receptor 5): antagonist; biochemical pActivity 6.1; cellular pActivity 6.1
- NSD1 (nuclear receptor binding SET domain protein 1): cellular pActivity 4.92
- NSD2 (nuclear receptor binding SET domain protein 2): cellular pActivity 5.07
- HPSE (heparanase): biochemical pActivity 5.0
- NSD3 (nuclear receptor binding SET domain protein 3): biochemical pActivity 5.64
